Organism: Homo sapiens
Source: Enrichr library UK Biobank GWAS v1
Set type: genes mapped to variants associated with a trait
Resource: https://www.ukbiobank.ac.uk/tag/gwas/

Genes (526):
A4GALT, ABCA7, ABCC1, ACAA1, ACOXL, ACSBG1, ACSF3, ACTA2, ADAP2, ADCY5, ADGRD2, ADISSP, ADRB1, AFF1, AFF3, AK5, AKAP7, ANGPT1, ANGPTL4, ANGPTL7, ANK1, ANKMY1, ANKRD46, ANKRD9, ANP32B,
ANXA9, AP4M1, APOE, APOLD1, AR, ARHGAP21, ARHGAP42, ARK2N, ARL17B, AS3MT, ASAP1, ATAD2B, ATP1B3, ATP6V1G3, ATP7B, ATP8B3, ATR, AXL, BACE1, BACH2, BAZ1A, BCL11A, BCL2, BCL2L1, BCL2L11,
BCL7A, BEND3, BRD3, BRD4, BRF1, BRIP1, BTBD2, BTG2, BUD13, C1orf105, C1orf185, C2orf42, CA1, CACNA2D2, CARMIL1, CASTOR2, CBY1, CC2D2A, CCDC180, CCDC47, CCND2, CCND3, CCR3, CD164, CD2BP2,
CD34, CD36, CDA, CDC25A, CDC42EP2, CDCA7, CDIN1, CDK6, CDKAL1, CDKN2A, CDKN2A-AS1, CDKN2D, CEBPA, CELSR2, CEP57L1, CEPT1, CFHR5, CIMAP1B, CITED2, CLCN6, CMC2, CMTM4, CNEP1R1, COG1, COL11A2,
COL25A1, COMMD6, CPD, CRHR1, CSRP3, CUX2, CYP20A1, CYRIB, CYS1, DAG1, DDR1, DEFB112, DEFB116, DENND4A, DERL1, DIS3, DKK4, DLK1, DNAJB5, DOCK6, DOCK7, DPAGT1, DPEP1, DR1, DST,
DTL, E2F2, E2F8, EBF1, ECE2, EDA2R, EFCAB7, EGF, EIF3F, EIF4A3, EIF4G3, ELMO3, EMD, EMID1, ENAH, EPB41, ERG, ERP29, ETS1, EZH1, FADS1, FADS2, FAF1, FANCL, FARP2,
FBRSL1, FBXL20, FBXL5, FBXL9P, FBXO7, FCHO2, FCRL5, FIG4, FITM2, FKBP9, FLOT2, FOXJ2, FOXM1, FOXO1, FOXP1, GALNT2, GAS6, GCDH, GCKR, GDAP1L1, GFI1B, GGT5, GJA1, GLRX5, GOLGB1,
GPR146, GPR152, GSDMC, GYPA, H2AZ1, H2AZ2, H2BC11, H2BC13, HAVCR1, HBS1L, HCAR1, HCAR2, HDAC9, HECW2, HELLS, HFE, HGFAC, HGSNAT, HHIP, HK1, HLA-A, HLA-B, HLA-C, HLA-DQA1, HLA-DQB1,
HLA-DRB5, HOATZ, HORMAD2, HPD, HPS3, HYAL4, ID2, IER3, IGDCC4, IGF2BP2, IKZF1, IL27, IL6R, INSR, INTS13, IRS1, IST1, ITGA4, ITPKB, ITSN1, JARID2, KANSL1, KAT2B, KAT5, KAT7,
KDM4C, KIF18B, KIF1C, KIF9, KIRREL1, KIT, KITLG, KLF1, KLF13, KLF6, KLHL25, KLRC2, KPNA1, LACTBL1, LAMTOR3, LBX1, LDB1, LMO2, LPAR5, LPL, LRRIQ4, LSM11, LSM4, LY75, MACIR,
MAFB, MAMSTR, MAPKAPK5, MAPT, MARCHF8, MARCKS, MAST2, MCAM, MCM4, MEAK7, MEF2C, MICA, MIR3667HG, MLXIPL, MON1A, MTARC1, MTHFR, MYBL2, MYH9, MYLK2, MYNN, MYO16, MYO9B, MYRF, NATD1,
NCOA1, NEB, NFE2, NFKB1, NKX2-3, NMBR, NOA1, NOD1, NOS1AP, NOTCH3, NPAT, NPEPPS, NPRL3, NRBF2, NREP, NSD1, NSF, NUDT3, NXNL2, OPHN1, OPLAH, OPRL1, OR10J1, OR2J3, OR51B4,
OR6Y1, OTUD4, PACS1, PAK2, PAQR3, PARP9, PC, PCLAF, PCM1, PDCD5, PDE3A, PDE3B, PDE7B, PDXK, PFKFB1, PIBF1, PIGQ, PIK3R1, PKHD1, PLCB1, PLCB3, PLCL2, PLEK, PLEKHD1, PLEKHG4,
PLEKHM1, PLS1, PLTP, PLXNA3, POLB, POLR3K, PPARG, PPARGC1B, PPCDC, PPDPFL, PPIA, PPM1E, PPP2R5A, PPP4R3A, PPRC1, PRDM16, PREX1, PRIM1, PRKAR2A, PROX1, PRPSAP2, PSEN2, PTEN, PTK2, PTPN1,
PTPRC, PTPRH, PTPRJ, PTTG1IP, PUS1, QKI, RAB5C, RAD51, RAD51B, RARA, RARB, RASA2, RBL1, RBM38, RBM6, RBPMS, RCC1, RCL1, RCOR3, RFC1, RHD, RHOA, RIMBP3C, RING1, RIPOR2,
RLIM, RMI2, RNASEH2B, RNF43, ROCK2, RORA, RPH3A, RPS6KA1, RREB1, RRM1, RTL9, SAA1, SAMD9, SBF2, SBNO1, SCARB1, SEC23IP, SEMA4D, SERPINB9, SERTAD2, SESN3, SETBP1, SETD1A, SFRP1, SH2B3,
SH3GL1, SIRPA, SIRT3, SKIC2, SKP2, SLBP, SLC12A4, SLC12A8, SLC16A10, SLC25A21-AS1, SLC29A1, SLC2A1, SLC31A2, SLC7A5, SLCO1B1, SMG6, SMIM1, SMURF1, SNTG1, SNX15, SORBS3, SOX4, SOX6, SP1, SP3,
SP4, SPECC1, SPIDR, SPIN2B, SPINK2, SPIRE2, SPTA1, SPTB, SRGAP1, SRP9, SRPK1, SRR, SRSF3, SSH3, STAG2, STIP1, STK17A, STMP1, STN1, SULT1A1, SUPT4H1, SWAP70, SYNE2, SYT5, TAL1,
TBC1D14, TBC1D22B, TBC1D4, TBL1XR1, TBX21, TBX6, TENT5D, TERT, TEX9, TF, TFDP2, TFR2, TFRC, THADA, THRB, TIMD4, TLR1, TMC6, TMCC2, TMEM131L, TMEM273, TMEM72, TMPRSS6, TNFRSF13B, TNFSF10,
TNXB, TOMM22, TOP6BL, TP53, TPX2, TRDMT1, TRIM33, TRIM58, TRIM63, TRPC3, TRPS1, TSPAN32, TYMSOS, UBE2L3, UBE2R2, UBQLN2, UBXN6, UNC119B, URB2, USP1, USP34, VKORC1, VPS13A, VPS50, VSIG4,
VSTM4, WDCP, WDSUB1, WFIKKN1, WNT3, WRNIP1, WT1, XPO1, XPO7, YDJC, YPEL2, YWHAE, ZBTB38, ZFPM1, ZKSCAN1, ZMAT3, ZMIZ1, ZNF184, ZNF217, ZNF276, ZNF318, ZNF367, ZNF638, ZNF655, ZPR1,
ZSCAN31

Gene list: Mean sphered cell volume 30270 raw
